Gene list: PMC6547541-13059 2019 1713 MOESM2 ESM.xlsx-Eig UP-Unnamed 19
Species: Homo sapiens
Database: Enrichr library Rummagene signatures
Study: PMC6547541
Set type: gene sets mined from supplementary tables of open-access papers
Resource: https://rummagene.com/

Labelled up (109):
- RRAS (RAS related)
- PROM2 (prominin 2)
- MUC20 (mucin 20, cell surface associated)
- IFITM3 (interferon induced transmembrane protein 3)
- HLA-DQB1 (major histocompatibility complex, class II, DQ beta 1)
- SYT7 (synaptotagmin 7)
- OSGIN1 (oxidative stress induced growth inhibitor 1)
- RCC2 (regulator of chromosome condensation 2)
- NKX2-2 (NK2 homeobox 2)
- HLA-DOA (major histocompatibility complex, class II, DO alpha)
- LGALS9 (galectin 9)
- NR6A1 (nuclear receptor subfamily 6 group A member 1)
- FGD2 (FYVE, RhoGEF and PH domain containing 2)
- HLA-DQB2 (major histocompatibility complex, class II, DQ beta 2)
- PSME1 (proteasome activator subunit 1)
- TMEM139 (transmembrane protein 139)
- TMC6 (transmembrane channel like 6)
- ZFP36L2 (ZFP36 like 2 zinc finger CCCH-type)
- LGALS9C (galectin 9C)
- VWC2L (von Willebrand factor C domain containing 2 like)
- HSPG2 (heparan sulfate proteoglycan 2)
- TMPRSS3 (transmembrane serine protease 3)
- LPCAT2 (lysophosphatidylcholine acyltransferase 2)
- MEIS3P1 (Meis homeobox 3 pseudogene 1)
- TXN (thioredoxin)
- IER2 (immediate early response 2)
- MTFP1 (mitochondrial fission process 1)
- SBK1 (SH3 domain binding kinase 1)
- KCNQ4 (potassium voltage-gated channel subfamily Q member 4)
- GSTP1 (glutathione S-transferase pi 1)
- TUBB4A (tubulin beta 4A class IVa)
- TMEM63A (transmembrane protein 63A)
- SHMT1 (serine hydroxymethyltransferase 1)
- GRB7 (growth factor receptor bound protein 7)
- FRMD3 (FERM domain containing 3)
- SPNS2 (SPNS lysolipid transporter 2, sphingosine-1-phosphate)
- PIGR (polymeric immunoglobulin receptor)
- MYT1 (myelin transcription factor 1)
- UGT2B10 (UDP glucuronosyltransferase family 2 member B10)
- NIBAN2 (niban apoptosis regulator 2)
- DNM2 (dynamin 2)
- SYP (synaptophysin)
- RUNDC3A (RUN domain containing 3A)
- STAP2 (signal transducing adaptor family member 2)
- MEIS3 (Meis homeobox 3)
- UNC13A (unc-13 homolog A)
- MEIS3P2 (Meis homeobox 3 pseudogene 2)
- UGT2B7 (UDP glucuronosyltransferase family 2 member B7)
- HLA-DRA (major histocompatibility complex, class II, DR alpha)
- POC1B-GALNT4 (POC1B-GALNT4 readthrough)
- NFASC (neurofascin)
- HLA-DQA1 (major histocompatibility complex, class II, DQ alpha 1)
- SULT1C3 (sulfotransferase family 1C member 3)
- NCK2 (NCK adaptor protein 2)
- HLA-DQA2 (major histocompatibility complex, class II, DQ alpha 2)
- FZD8 (frizzled class receptor 8)
- SRF (serum response factor)
- UGT2B28 (UDP glucuronosyltransferase family 2 member B28)
- ENPP2 (ectonucleotide pyrophosphatase/phosphodiesterase 2)
- SLC47A2 (solute carrier family 47 member 2)
- SLC38A3 (solute carrier family 38 member 3)
- UGT2B4 (UDP glucuronosyltransferase family 2 member B4)
- RASSF9 (Ras association domain family member 9)
- SCHIP1 (schwannomin interacting protein 1)
- WDR72 (WD repeat domain 72)
- TESC (tescalcin)
- SFRP5 (secreted frizzled related protein 5)
- RALY (RALY heterogeneous nuclear ribonucleoprotein)
- GALNT4 (polypeptide N-acetylgalactosaminyltransferase 4)
- LARP1 (La ribonucleoprotein 1, translational regulator)
- KRT8 (keratin 8)
- SIGIRR (single Ig and TIR domain containing)
- UGT2B11 (UDP glucuronosyltransferase family 2 member B11)
- RIMBP2 (RIMS binding protein 2)
- PTPRN (protein tyrosine phosphatase receptor type N)
- RGS3 (regulator of G protein signaling 3)
- NEUROD1 (neuronal differentiation 1)
- HLA-DRB3 (major histocompatibility complex, class II, DR beta 3)
- DUSP1 (dual specificity phosphatase 1)
- RILP (Rab interacting lysosomal protein)
- WFS1 (wolframin ER transmembrane glycoprotein)
- SLC47A1 (solute carrier family 47 member 1)
- PRSS21 (serine protease 21)
- POU2F3 (POU class 2 homeobox 3)
- TRIM6 (tripartite motif containing 6)
- PF4 (platelet factor 4)
- HLA-DRB4 (major histocompatibility complex, class II, DR beta 4)
- GNAO1 (G protein subunit alpha o1)
- SPTBN4 (spectrin beta, non-erythrocytic 4)
- SCNN1A (sodium channel epithelial 1 subunit alpha)
- SULT1C4 (sulfotransferase family 1C member 4)
- RGS11 (regulator of G protein signaling 11)
- LGALS9B (galectin 9B)
- RAB26 (RAB26, member RAS oncogene family)
- HLA-DRB1 (major histocompatibility complex, class II, DR beta 1)
- SV2A (synaptic vesicle glycoprotein 2A)
- EFNA1 (ephrin A1)
- SSH3 (slingshot protein phosphatase 3)
- PF4V1 (platelet factor 4 variant 1)
- UGT2B15 (UDP glucuronosyltransferase family 2 member B15)
- IFITM2 (interferon induced transmembrane protein 2)
- PSD (pleckstrin and Sec7 domain containing)
- RHBDF1 (rhomboid 5 homolog 1)
- HLA-DRB5 (major histocompatibility complex, class II, DR beta 5)
- TRIOBP (TRIO and F-actin binding protein)
- GATM (glycine amidinotransferase)
- UGT2B17 (UDP glucuronosyltransferase family 2 member B17)
- LIN7B (lin-7 cell polarity scaffold B)
- PYCARD (PYD and CARD domain containing)
